# GO0002087 regulation of respiratory gaseous exchange by neurological system process

Organism: Rattus norvegicus
Source: miEAA, miRWalk GO mature

microRNAs (4):
- rno-miR-132-3p
- rno-miR-150-5p
- rno-miR-290
- rno-miR-342-3p
